# GO0008526 phosphatidylinositol transporter activity

Organism: Homo sapiens
Source: miEAA, miRWalk GO mature

microRNAs (19):
- hsa-miR-221-3p
- hsa-miR-30c-2-3p
- hsa-miR-193b-3p
- hsa-miR-18b-5p
- hsa-miR-331-3p
- hsa-miR-769-5p
- hsa-miR-7-5p
- hsa-miR-192-5p
- hsa-miR-335-5p
- hsa-miR-215-5p
- hsa-miR-615-3p
- hsa-miR-181a-5p
- hsa-miR-92a-3p
- hsa-miR-126-3p
- hsa-miR-1229-3p
- hsa-miR-140-3p
- hsa-miR-26b-5p
- hsa-miR-142-3p
- hsa-miR-1260b
